FINASTERIDE
Homo sapiens, Enrichr library DGIdb Drug Targets 2024

Set type: protein targets of a drug or compound
Resource: https://dgidb.org/

Genes (12):
- AKR1D1 (aldo-keto reductase family 1 member D1)
- AR (androgen receptor)
- CFLAR (CASP8 and FADD like apoptosis regulator)
- CYP1A2 (cytochrome P450 family 1 subfamily A member 2)
- CYP2C19 (cytochrome P450 family 2 subfamily C member 19)
- CYP2C9 (cytochrome P450 family 2 subfamily C member 9)
- CYP2D6 (cytochrome P450 family 2 subfamily D member 6 (gene/pseudogene))
- FGFR1 (fibroblast growth factor receptor 1)
- NFE2L2 (NFE2 like bZIP transcription factor 2)
- SRD5A1 (steroid 5 alpha-reductase 1)
- SRD5A2 (steroid 5 alpha-reductase 2)
- TGM2 (transglutaminase 2)
